type 8 metabotropic glutamate receptor binding (GO:0031805)
Homo sapiens, miEAA, GO Annotations indirect mature

microRNAs (57):
hsa-miR-148b-3p hsa-miR-519d-3p hsa-miR-20a-5p hsa-miR-1260b hsa-miR-125b-1-3p hsa-miR-615-3p hsa-miR-221-5p hsa-miR-548x-5p hsa-miR-302a-5p hsa-miR-526b-3p hsa-miR-20b-5p hsa-miR-3156-3p hsa-miR-4295 hsa-miR-93-5p hsa-miR-519a-3p hsa-miR-520h hsa-miR-4477a hsa-miR-148a-3p hsa-miR-193b-3p hsa-miR-3680-5p hsa-miR-506-5p hsa-miR-892c-5p hsa-miR-106a-5p hsa-miR-188-3p hsa-miR-548g-5p
hsa-miR-519c-3p hsa-miR-203a-3p hsa-miR-301b-3p hsa-miR-454-3p hsa-miR-7-2-3p hsa-miR-6868-5p hsa-miR-409-3p hsa-miR-192-5p hsa-miR-1260a hsa-miR-548f-5p hsa-miR-382-5p hsa-miR-215-5p hsa-miR-5680 hsa-miR-519b-3p hsa-miR-4798-3p hsa-miR-4719 hsa-miR-130b-3p hsa-miR-8073 hsa-miR-520g-3p hsa-miR-495-3p hsa-miR-16-5p hsa-miR-548aj-5p hsa-miR-17-5p hsa-miR-5688 hsa-miR-301a-3p
hsa-miR-6755-3p hsa-miR-106b-5p hsa-miR-7-1-3p hsa-miR-3666 hsa-miR-130a-3p hsa-miR-490-3p hsa-miR-222-5p
